iModulon: GlpR iModulon
Species: Escherichia coli K-12 MG1655
Database: iModulonDB, dataset precise278
Regulator: GlpR
Function: Glycerol catabolism
Category: Carbon Source Utilization
Overlap with the known regulon: precision 100%, recall 100%
Method: independent component analysis of an RNA expression compendium
Expression variance explained: 0.00%

Member genes:
- glpQ (b2239): glycerophosphoryl diester phosphodiesterase [Energy production and conversion]
- glpT (b2240): sn-glycerol 3-phosphate:phosphate antiporter [Inorganic ion transport and metabolism]
- glpA (b2241): anaerobic glycerol-3-phosphate dehydrogenase subunit A [Energy production and conversion]
- glpB (b2242): anaerobic glycerol-3-phosphate dehydrogenase subunit B [Energy production and conversion]
- glpC (b2243): anaerobic glycerol-3-phosphate dehydrogenase subunit C [Energy production and conversion]
- glpD (b3426): aerobic glycerol 3-phosphate dehydrogenase [Energy production and conversion]
- glpX (b3925): fructose-1,6-bisphosphatase 2 [Carbohydrate transport and metabolism]
- glpK (b3926): glycerol kinase [Nucleotide transport and metabolism]
- glpF (b3927): glycerol facilitator [Carbohydrate transport and metabolism]
